Organism: Homo sapiens
Source: ChEA3 tissue library, lung
Content: genes co-expressed with the factor in samples of this tissue

Co-expressed genes (300):
OR4C3, ADAM5, CRYZP2, AP000949.1, MS4A18, OR1A1, ACTL7B, SEL1L2, LL22NC03-22A12.9, RCBTB2P1, BTNL3, BPIFB5P, CCDC175, TAAR9, OR10B1P, GS1-54N10.1, MTCO3P28, GOLGA6C, ADH5P2, SLC8A3, CTB-50L17.2, OR11J2P, CTC-535M15.1, MLECP1, DDX11L16,
RP11-69H14.9, RP11-54J7.2, OR11H5P, ELSPBP1, MTND4LP31, NDUFB9P3, OR5T1, ZFP64P1, RP11-719K4.7, MTND3P24, TCP10L2, ENPP7P9, RP4-730K3.3, OR7E18P, RP11-666A1.7, RP5-905H7.6, MTND5P13, ANKRD26P1, CH17-13I23.1, FSCB, KB-1247B1.1, MTCO3P45, OR7E111P, SALL4P6, RP11-146F11.3,
PRR23B, IFIT6P, XXBAC-BPG637J10.3, MRPS21P6, HEMGN, PRAMEF5, AC231657.1, CTD-2299I21.1, RP11-420L9.2, RP11-457P14.6, OR56A4, LDHC, RP3-419C19.2, RP11-147B8.1, CABS1, HTR4, OR2W1, RP11-23B7.4, TRAPPC3L, RP11-227D13.2, PRKAR2B, RP11-266I3.9, RP11-613F22.7, RP1-72A23.1, GLYATL1P2,
PPBPP2, GRK7, RP11-632K20.2, AL356053.1, NDUFS5P6, MORC1, MED12L, AC005539.2, RP11-5P18.1, RP4-630J13.1, LSMEM1, SCLT1, CYCSP40, WHAMMP2, RPL7P40, OR10Q1, RFC5P1, RP11-120I21.3, CBLL2, PXT1, FSHB, RP11-759A9.2, ENKUR, AC006499.1, VN1R69P,
LAMP5, AP000705.8, NUP58P1, TNNC2, RNF212B, ZNF438, LRRC3B, RBMY2BP, MTND6P16, ZNF402P, ST13P16, GSTA6P, RBPMS2, MYL12BP3, XIRP2, CTB-1I21.2, RBMY1HP, CDCP2, CYLC1, GLYATL2, RP11-10E6.1, DRC11L, GNAZ, RCC2P3, AGBL5,
CLEC18C, IFNA10, RP11-554L12.3, AKAP19, RPL23AP56, MLH3, GLYATL1P1, DAPP1, OR10C1, RP11-517A5.6, MOXD2P, AC015849.14, GLYATL1, RSPH14, GSTM2P1, TRIM64, TTC39DP, MBL2, DDX11L1, TPT1P4, AC007906.1, ACSBG1, MTCO2P9, SLC12A1, XXBAC-BCX105D18.9,
TXNDC8, DNM3, RGS10, RP11-345I18.4, PF4, ZMYND12, ZNF542P, POTEA, SLFN14, PTP4A2P2, CXCR2P1, PRORY, KRT126P, LOXHD1, VN1R5, OR4P4, FAM47A, WHAMMP3, OR4E2, DDX11L5, NFE2, TRIM58, RAC1P6, TSPAN33, CTAGE13P,
IFNA4, CAMTA1, RP11-420C9.1, RNF11, MFAP3L, CLEC18B, ANKRD55, AVPR1A, RP11-68D16.2, RP11-471N19.1, OR8J1, BRD7P1, CABP5, CMTM2, GASK1A, TAL1, TMEM91, OR52S1P, KIF2A, AFG3L2P1, TMEM40, P2RY12, NAT8B, NT5C3A, PGBD4P1,
MAP3K7CL, CR1L, RP11-404E12.1, DUX4L7, CCNYL2, CTD-2335O3.2, OR2J2, NF1P4, EFHC2, OSBPL9P1, ZFAND6P1, LIPI, RP11-101E19.7, GNG11, AC020915.2, ZBTB34, RP11-142C4.5, RP11-44N17.2, EMC3, OR4S2, RUFY1, OR52P2P, SNN, ERC2, BANK1,
DCLRE1A, ZNF365, NT5M, ACRBP, LIPC, RGS18, RP11-578F21.9, SBSPON, CYP2E1, RP11-368M16.3, RP11-472F14.4, HACD4, BEND2, RP11-17M15.2, CLUHP4, THEM5, GAPDHP48, VN1R32P, GMPR, LYPLAL1, FAM231C, PVALB, CCDC7, GAS2L1P2, CTC-463N11.1,
RP11-1180F24.1, NXPE1, THAP12P3, CA2, GGTA1P, AL356806.3, SH3TC2, SLC35G1, RP11-673D15.8, MAX, SLC10A5P1, OR10V1, HSD3B2, ZNF385D, PIP4P2, PLA2G12A, TUBA8, VN1R7P, MTHFD2L, RSU1, PCMTD1P3, TMCC2, RP5-1100E15.4, GABRR3, MMD,
TSPAN2, LGALS12, AOX3P, RP11-539D10.2, CHRNA2, GFI1B, OST4, VWA8, MTPN, GCNT1P4, MGAT4D, LYZL2, ITGB3BP, LY6G6F, NEXN, PDLIM1P1, EPS15P1, CD226, POM121L4P, ANKDD1B, ALLC, TAFA2, MTFR1L, RP3-370M22.8, CIDECP1

Transcription factor: DMRTC2 (DMRT like family C2)
